PMC6044425 F2
Homo sapiens, Enrichr library PFOCR Pathways 2023

Study: PMC6044425
Set type: genes read from a pathway figure of a published paper
Resource: https://pfocr.wikipathways.org/

Genes (19):
ALG10, ALG10B, ALG12, DOLK, ALG8, DPM1, GFPT1, DPAGT1, ALG2, ALG1, DPM3, ALG13, DPM2, ALG5, ALG9, ALG11, ALG6, ALG14, ALG3
